microRNA set: growth hormone receptor binding (GO:0005131)
Species: Homo sapiens
Database: miEAA, GO Annotations indirect mature

microRNAs (35):
hsa-miR-195-5p, hsa-miR-548as-3p, hsa-miR-204-5p, hsa-miR-16-5p, hsa-miR-125b-5p, hsa-miR-30c-5p, hsa-miR-568, hsa-miR-30b-5p, hsa-miR-20b-5p, hsa-miR-519d-3p, hsa-miR-30a-5p, hsa-miR-335-5p, hsa-miR-124-3p, hsa-miR-7-5p, hsa-miR-30d-5p, hsa-miR-216a-5p, hsa-miR-23b-3p, hsa-miR-101-3p, hsa-miR-30e-5p, hsa-miR-17-5p, hsa-miR-107, hsa-miR-15b-5p, hsa-miR-5692a, hsa-miR-9-5p, hsa-miR-93-5p,
hsa-miR-128-3p, hsa-miR-424-5p, hsa-miR-125a-5p, hsa-miR-194-5p, hsa-miR-20a-5p, hsa-miR-8485, hsa-miR-375-3p, hsa-miR-135a-5p, hsa-miR-106b-5p, hsa-miR-373-3p
